immunoglobulin complex
Bos taurus, Gene Ontology annotations

A protein complex that in its canonical form is composed of two identical immunoglobulin heavy chains and two identical immunoglobulin light chains, held together by disulfide bonds and sometimes complexed with additional proteins. An immunoglobulin complex may be embedded in the plasma membrane or present in the extracellular space, in mucosal areas or other tissues, or circulating in the blood or lymph.

Identifier: GO:0019814
Parent terms: is a protein-containing complex
Child terms with annotated genes: B cell receptor complex (5); immunoglobulin complex, circulating (3); IgA immunoglobulin complex (1); IgM immunoglobulin complex (1)
Aspect: cellular component
Evidence codes: IBA biological aspect of ancestor

Genes annotated directly: part of, IBA (45):
A0A3Q1LGF2, A0A3Q1LI44, A0A3Q1LNF2, A0A3Q1LP51, A0A3Q1LSF0, A0A3Q1LUE9, A0A3Q1LWR6, A0A3Q1LWZ1, A0A3Q1LXG6, A0A3Q1LZ90, A0A3Q1M1B0, A0A3Q1M968, A0A3Q1MBT3, A0A3Q1MEG9, A0A3Q1MHM9, A0A3Q1MIN7, A0A3Q1MNM9, A0A3Q1MQ28, A0A3Q1MS75, A0A3Q1MT21, A0A3Q1MT50, A0A3Q1MTG0, A0A3Q1MU51, A0A3Q1MVY9, A0A3Q1MWF5,
A0A3Q1N0L1, A0A3Q1N406, A0A3Q1N4T6, A0A3Q1N7F5, A0A3Q1NBF5, A0A3Q1NCW4, A0A3Q1NKQ0, E1BHN1, F1MH40, G3MZE0, G3N0J5, G3N134, G3X7I5, G5E5H2, G5E5V1, G5E5X1, G5E604, G5E681, G5E6I6, VPREB1

Further genes annotated to more specific terms (8):
CD79B, SYK, E1BIH3, PIGR, A0A3Q1M3L6, CD79A, A0A3Q1LPG0, TMIGD2
